Follicular B cell, Lung, Non-small Cell Lung Cancer
Homo sapiens, CellMarker 2.0

Cell Ontology: CL:0000843
Papers: Intratumoral plasma cells predict outcomes to PD-L1 blockade in non-small cell lung cancer. Cancer cell 2022 (PMID 35216676)
Tissue: Lung
Condition: Non-small Cell Lung Cancer

Marker genes (13):
- HLA-DRB5 (major histocompatibility complex, class II, DR beta 5): experiment (PMID 35216676)
- BANK1 (B cell scaffold protein with ankyrin repeats 1): experiment (PMID 35216676)
- CD69 (CD69 molecule): experiment (PMID 35216676)
- PLAC8 (placenta associated 8): experiment (PMID 35216676)
- FCMR (Fc mu receptor): experiment (PMID 35216676)
- FCER2 (Fc epsilon receptor II): experiment (PMID 35216676)
- SETMAR (SET and mariner transposase domain methyltransferase): reported as Mar1; experiment (PMID 35216676)
- CD83 (CD83 molecule): experiment (PMID 35216676)
- NR4A2 (nuclear receptor subfamily 4 group A member 2): experiment (PMID 35216676)
- GPR183 (G protein-coupled receptor 183): experiment (PMID 35216676)
- SELL (selectin L): experiment (PMID 35216676)
- LINC00926 (long independently transcribed non-coding RNA 926): experiment (PMID 35216676)
- REL (REL proto-oncogene, NF-kB subunit): experiment (PMID 35216676)
